GO term: methylcrotonoyl-CoA carboxylase complex
Species: Caenorhabditis elegans
Database: Gene Ontology annotations
Description: A protein complex capable of methylcrotonoyl-CoA carboxylase activity. In mammals, it is a mitochondrial complex comprising a dodecamer of 6 alpha and 6 beta subunits: MCCC-alpha has a covalently bound biotin essential for the ATP-dependent carboxylation; MCCC-beta possesses carboxyltransferase activity which presumably is essential for binding to 3-methylcrotonyl-CoA.
Identifier: GO:1905202
Parent terms: is a catalytic complex
Aspect: cellular component
Evidence codes: IBA biological aspect of ancestor

Genes annotated directly (1):
- mccc-2 (putative methylcrotonoyl-CoA carboxylase beta chain, mitochondrial): part of, IBA
